# dilated cardiomyopathy 1FF

Organism: Homo sapiens
Source: Alliance of Genome Resources disease annotations
Evidence codes: IAGP association of genotype and phenotype

A dilated cardiomyopathy that has material basis in mutation in the TNNI3 gene on chromosome 19q13.42.

Associated genes (1):
- TNNI3 (troponin I3, cardiac type): implicated, IAGP

Identifier: DOID:0110459
Synonyms: CMD1FF
Parent terms: is a monogenic disease; is a dilated cardiomyopathy
